# protein import into peroxisome matrix, translocation

Organism: Arabidopsis thaliana
Source: Gene Ontology annotations
Aspect: biological process
Evidence codes: IBA biological aspect of ancestor

The process in which proteins are moved across the peroxisomal membrane into the matrix. It is likely that the peroxisome targeting sequence receptor remains associated with cargo proteins during translocation.

Genes annotated directly (1):
- PEX5 (peroxin 5): involved in, IBA

Identifier: GO:0016561
Synonyms: peroxisome matrix protein import, translocation; protein translocation during peroxisome matrix protein import; protein translocation during protein import into peroxisome matrix; protein translocation during protein transport into peroxisome matrix; protein transport into peroxisome matrix, translocation
Parent terms: is a intracellular protein transmembrane transport; part of protein import into peroxisome matrix
